# pyridoxal 5'-phosphate salvage

Organism: Escherichia coli K-12
Source: Gene Ontology annotations
Aspect: biological process
Evidence codes: IBA biological aspect of ancestor; IEA electronic annotation; IGI genetic interaction; IMP mutant phenotype

Any process that generates pyridoxal 5'-phosphate, the active form of vitamin B6, from derivatives of it without de novo synthesis.

Genes annotated directly (3):
- pdxI (pyridoxal reductase): involved in, IMP PMID:32253339
- pdxK (pyridoxine/pyridoxal/pyridoxamine kinase): involved in, IMP PMID:8764513; IGI with pdxY PMID:9537380; IEA; IBA
- pdxY (pyridoxal kinase 2): acts upstream of or within, IMP PMID:9537380 | involved in, IGI with pdxK PMID:9537380; IEA; IBA

Identifier: GO:0009443
Synonyms: pyridoxal 5' phosphate salvage
Parent terms: is a pyridoxal 5'-phosphate biosynthetic process; is a metabolic compound salvage
